Organism: Homo sapiens
Source: Enrichr library Rummagene transcription factors
Set type: gene sets mined from supplementary tables of open-access papers
Resource: https://rummagene.com/

Genes (19):
AMPH, CEP57L1, CNNM2, CYP46A1, E2F1, FURIN, LIMS2, LRFN4, MAST2, NELL2, OSBPL7, PCGF2, PRSS23, PSD4, RPS6KA2, SCRN2, SEL1L3, STRADA, ZCCHC4

Set: PMC7940623-41467 2021 21725 MOESM11 ESM.xlsx-Extended Data Table 9 regulons-E2F1 Extended E2F1
Study: PMC7940623
